Organism: Homo sapiens
Source: ChEA3 tissue library, all tissues
Content: genes co-expressed with the factor in samples of this tissue

Co-expressed genes (300):
COL1A1, EFEMP2, CD248, MXRA8, EHD2, PARVA, COL6A1, LOXL2, LOXL1, VASN, COL6A2, GAS6, MRGPRF, EMILIN1, CKAP4, ADGRA2, RCN3, COL5A1, LOX, MYL9, FSTL1, COL6A3, ADAMTS2, COL12A1, PXDN,
WNT5B, TIMP2, GREM1, MRC2, SERPINH1, MMP2, PDGFRB, FBN1, PCOLCE, SCARF2, TAGLN, COL16A1, SSC5D, EXT1, TRAM2, SYDE1, IGFBP4, TWIST2, MYO1C, PRRX2, CAVIN1, TPM4, ZNF469, LTBP2, FKBP10,
ITGA11, CCDC80, TGFB1I1, GALNT5, FN1, ACTN1, CD151, FBLN5, FRMD6, RECK, VEGFC, COL1A2, NIBAN2, IGFBP6, RRBP1, ADAM33, MYLK, LAMC1, LASP1, LRP1, MYOF, MFGE8, BDNF, EVC, ATP8B1,
QSOX1, PODN, PCDHGB5, LMO7, CALD1, CEMIP, HEG1, COPZ2, NID2, LAYN, RHBDF1, PAMR1, STC2, LMNA, LAMB2, DDR2, FBLN2, KANK2, KIRREL1, SEC24D, CRIM1, GPC1, CALU, ARHGAP23, RRAS,
TPM2, CHPF2, HDLBP, SEC61A1, CDH11, NDST1, DKK3, THY1, RAB11FIP5, MARVELD1, P3H3, TMEM119, MICAL2, CLMP, PDLIM7, BMP1, LPAR1, ARHGEF17, LGALS1, BDKRB2, ALDH1L2, NBL1, POFUT2, ITGB1, SH3PXD2A,
B3GNT9, BGN, TNFRSF11B, PTK7, SPARC, MARCHF4, BCAR1, NTN4, FKBP9, ITGBL1, PLOD1, CTHRC1, AFAP1, CCN2, COL5A2, THBS1, CCN1, CYB5R3, SH3BP4, ELN, FOXL1, NT5E, CNOT12, FBLIM1, MMP14,
LRP10, ACTN4, ARSJ, PRRX1, LTBP1, MXRA5, GNA11, FOXD1, PCDHGA12, FBLN1, NGF, C1R, MYH9, SLC39A13, CHRM2, PLXNB2, SLC2A10, CDC42EP1, GPR176, GALNT10, SLC39A7, PSG5, CAPN2, MVP, TEAD3,
SDF4, NFATC4, ECM1, CITED2, GPX8, SNX33, GNG12, PDCD1LG2, DAP, CCND1, ISLR, P3H1, KDELR3, SLIT3, FAM114A1, OXTR, KDELR2, FGF5, ATP2B4, JCAD, SMTN, EVA1B, CSPG4, MGAT4B, WDR1,
SLC12A4, CDC42EP5, TAX1BP3, ADAMTS12, CLIC4, ERGIC1, IGFBP5, TWSG1, THBS2, LRRC15, VCL, ITGB5, KCNK2, TRNP1, TMEM214, ABL1, OSMR, IGFBP7, CHPF, CYBRD1, CAPNS1, FLNA, TRIOBP, COL4A2, C11orf24,
LAMB1, NHERF2, TMEM184B, TGFBI, PXDC1, SHC1, SMPD1, TUBB6, SELENOM, ANKRD52, ADAMTSL1, WNT5A, SORBS3, RHOC, CPZ, SERINC2, TNFRSF12A, SPOCD1, APCDD1L, ZC3H7B, DAB2, TEAD1, ANGPTL2, CYTH3, NFIC,
MYO1D, LIMA1, FZD2, LAMA4, PLIN3, NEK7, CD81, INF2, AC090094.1, ACKR4, PRSS12, FOXC2, NID1, PLOD3, COL8A1, MXRA7, TSPAN4, ZYX, RPS6KA2, C1S, DAPK3, MAP4, CAV1, SELENON, FOXF1,
SURF4, IRAG1, PALLD, ACTG2, OSR2, COL3A1, IGFBP3, SEPTIN11, ADAM9, BCL9L, PALM2AKAP2, CDC42BPB, PTGFR, MKX, TOR4A, NFIX, RAI14, IRS1, PRSS23, ATP8B2, CAPN5, SCAF1, COPG1, ADAMTS1, LIMS2

Transcription factor: CREB3L1 (cAMP responsive element binding protein 3 like 1)
